Organism: Homo sapiens
Source: Harmonizome dataset DisGeNET Gene-Disease Associations
Set type: disease
Association: gene-disease associations curated from genetic association studies
Measurement: genetic association by data aggregation from genome-wide association and other genetic association studies

Genes (38):
- MMP3 (matrix metallopeptidase 3)
- SMS (spermine synthase)
- TOB2 (transducer of ERBB2, 2)
- GJB2 (gap junction protein beta 2)
- CHD7 (chromodomain helicase DNA binding protein 7)
- MED13 (mediator complex subunit 13)
- ESR2 (estrogen receptor 2)
- COL1A2 (collagen type I alpha 2 chain)
- CHL1 (cell adhesion molecule L1 like)
- ACTN3 (actinin alpha 3)
- ACE (angiotensin I converting enzyme)
- IL6 (interleukin 6)
- SLC39A8 (solute carrier family 39 member 8)
- ADGRG6 (adhesion G protein-coupled receptor G6)
- COL2A1 (collagen type II alpha 1 chain)
- PAX1 (paired box 1)
- ACTB (actin beta)
- TIMP2 (TIMP metallopeptidase inhibitor 2)
- IL1B (interleukin 1 beta)
- FGF22 (fibroblast growth factor 22)
- KIF6 (kinesin family member 6)
- RUNX2 (RUNX family transcription factor 2)
- KIF22 (kinesin family member 22)
- TGFB1 (transforming growth factor beta 1)
- GADD45B (growth arrest and DNA damage inducible beta)
- BCL2 (BCL2 apoptosis regulator)
- NLRP3 (NLR family pyrin domain containing 3)
- ESR1 (estrogen receptor 1)
- MAPK7 (mitogen-activated protein kinase 7)
- CELSR2 (cadherin EGF LAG seven-pass G-type receptor 2)
- POC5 (POC5 centriolar protein)
- GHR (growth hormone receptor)
- LBX1 (ladybird homeobox 1)
- ACHE (acetylcholinesterase (Yt blood group))
- AQP6 (aquaporin 6)
- SH3GL1 (SH3 domain containing GRB2 like 1, endophilin A2)
- GAPDH (glyceraldehyde-3-phosphate dehydrogenase)
- SNTG1 (syntrophin gamma 1)

Gene list: Idiopathic Scoliosis
Link: https://www.disgenet.org/browser/0/1/0/C0595995
